intestinal type G enteroendocrine cell differentiation
Homo sapiens, Gene Ontology annotations

The process in which relatively unspecialized cells acquire specialized structural and/or functional features of an intestinal type G enteroendocrine cell. Intestinal type G enteroendocrine cells are found in the stomach and duodenum and are responsible for the secretion of gastrin and enkephalin.

Identifier: GO:7770021
Parent terms: is a enteroendocrine cell differentiation; is a neuroendocrine cell differentiation
Aspect: biological process
Evidence codes: IDA direct assay; IEA electronic annotation

Genes annotated directly (1):
- ARX (aristaless related homeobox): involved in, IDA PMID:37883554; IEA
